# cation binding

Organism: Macaca mulatta
Source: Gene Ontology annotations
Aspect: molecular function
Further genes annotated only to more specific terms: 2154
Evidence codes: IEA electronic annotation

Binding to a cation, a charged atom or group of atoms with a net positive charge.

Genes annotated directly: enables, IEA (17):
- LOC713027 (pancreatic alpha-amylase)
- PPM1D (protein phosphatase, Mg2+/Mn2+ dependent 1D)
- LOC114669773 (pancreatic alpha-amylase)
- PPM1N (protein phosphatase, Mg2+/Mn2+ dependent 1N (putative))
- PPM1G (protein phosphatase, Mg2+/Mn2+ dependent 1G)
- PPM1F (protein phosphatase, Mg2+/Mn2+ dependent 1F)
- PDP1 (pyruvate dehydrogenase phosphatase catalytic subunit 1)
- PPM1B (protein phosphatase, Mg2+/Mn2+ dependent 1B)
- ILKAP (ILK associated serine/threonine phosphatase)
- PPM1L (protein phosphatase, Mg2+/Mn2+ dependent 1L)
- PPM1E (protein phosphatase, Mg2+/Mn2+ dependent 1E)
- AMY2B (amylase, alpha 2B (pancreatic))
- GBE1 (1,4-alpha-glucan branching enzyme 1)
- PDP2 (pyruvate dehydrogenase phosphatase catalytic subunit 2)
- PPM1K (protein phosphatase, Mg2+/Mn2+ dependent 1K)
- PARN (poly(A)-specific ribonuclease)
- PPM1A (protein phosphatase, Mg2+/Mn2+ dependent 1A)

Identifier: GO:0043169
Parent terms: is a ion binding
Child terms with annotated genes: AMP binding (8); glycine binding (9); spermidine binding (2); cocaine binding (1); thiamine binding (1); thiamine pyrophosphate binding (9); phosphatidylcholine binding (26); choline binding (1); arginine binding (5); dopamine binding (6); acetylcholine binding (6); metal ion binding (2073); serotonin binding (10); epinephrine binding (6); norepinephrine binding (4); L-leucine binding (6); serine binding (3); L-tyrosine binding (2); S-adenosyl-L-methionine binding (15)
